# phosphatidylinositol 3-kinase binding

Organism: Macaca mulatta
Source: Gene Ontology annotations
Aspect: molecular function
Evidence codes: IBA biological aspect of ancestor; IEA electronic annotation; ISS sequence or structural similarity

Binding to a phosphatidylinositol 3-kinase, any enzyme that catalyzes the addition of a phosphate group to an inositol lipid at the 3' position of the inositol ring.

Genes annotated directly (4):
- BECN1 (beclin 1): enables, IBA; IEA
- BECN2 (beclin 2): enables, IBA
- INSR (insulin receptor): enables, IEA; ISS
- TYRO3 (TYRO3 protein tyrosine kinase): enables, IEA; ISS

Genes annotated directly: enables, IEA (8):
CORO1A DAB2IP HCST IGF1R INSRR IRS1 IRS2 LCK

Further genes annotated to more specific terms (9):
- SACK1A (scaffolding CK1 anchoring protein A)
- PIK3R1 (phosphoinositide-3-kinase regulatory subunit 1)
- GSN (gelsolin)
- CD2AP (CD2 associated protein)
- FBXL2 (F-box and leucine rich repeat protein 2)
- SACK1B (scaffolding CK1 anchoring protein B)
- PIK3R2 (phosphoinositide-3-kinase regulatory subunit 2)
- PTPN13 (protein tyrosine phosphatase non-receptor type 13)
- PIK3AP1 (phosphoinositide-3-kinase adaptor protein 1)

Identifier: GO:0043548
Synonyms: phosphoinositide 3-kinase binding; PI3K binding
Parent terms: is a protein binding
Child terms with annotated genes: phosphatidylinositol 3-kinase regulatory subunit binding (9); phosphatidylinositol 3-kinase catalytic subunit binding (2)
